GO term: protein localization to nuclear inner membrane
Species: Canis lupus familiaris
Database: Gene Ontology annotations
Description: A process in which a protein is transported to, or maintained in, a location within the nuclear inner membrane.
Identifier: GO:0036228
Parent terms: is a protein localization to membrane; is a protein localization to nuclear envelope
Aspect: biological process
Evidence codes: IBA biological aspect of ancestor; IEA electronic annotation

Genes annotated directly (3):
- NUP155 (nucleoporin 155): involved in, IBA; IEA
- TMEM147 (transmembrane protein 147): involved in, IEA
- NUP54 (nucleoporin 54): involved in, IEA
